# EPAS1

Organism: Homo sapiens
Source: miEAA, miRTarBase mature

microRNAs (7):
- hsa-miR-145-5p
- hsa-miR-17-5p
- hsa-miR-185-5p
- hsa-miR-20a-5p
- hsa-miR-4758-3p
- hsa-miR-6763-3p
- hsa-miR-7108-3p
